Organism: Drosophila melanogaster
Source: Gene Ontology annotations
Aspect: biological process
Evidence codes: IEP expression pattern; IMP mutant phenotype

Genes annotated directly (1):
- Hml (Hemolectin): involved in, IEP PMID:11563973; IMP PMID:14651939

Further genes annotated to more specific terms (7):
- PPO2 (Prophenoloxidase 2)
- Tg (Transglutaminase)
- Eig71Ee (Ecdysone-induced gene 71Ee)
- Glt (Glutactin)
- CG42259 (uncharacterized protein)
- PPO1 (Prophenoloxidase 1)
- fon (fondue)

GO term: hemostasis
The stopping of bleeding (loss of body fluid) or the arrest of the circulation to an organ or part.
Identifier: GO:0007599
Parent terms: is a regulation of body fluid levels
Child terms with annotated genes: hemolymph coagulation (8)
